Organism: Homo sapiens
Source: Enrichr library ARCHS4 IDG Coexp
Set type: genes whose expression correlates most with the named gene across public RNA-seq samples
Resource: http://amp.pharm.mssm.edu/archs4

Genes (299):
JAK3, PSTPIP1, MYO18A, PACSIN3, CMYA5, MACROD1, STYXL2, GPR174, PRKCH, TRIM7, HHATL, GAMT, ASB12, ASB16, MYL3, WIPF1, CUTC, MYADML2, ITK, FITM1, ATP1B4, KLHL30, PRKAA2, LAT, ZNF831,
CLCN1, KLHL31, TTN, TACC2, CA3, RHOBTB1, MB, PTP4A3, MYOM3, MYH7, MYL1, MYPN, SYNPO, ACTN3, RASAL3, MYBPC1, RASSF5, SEPTIN1, STAC3, NRAP, SH3BGR, EGF, SGCA, CAND2, TNNI1,
HSPB8, TMEM52, XPO4, CYB5R1, AGL, SMYD1, LRRC30, PRKAG3, CPT1B, VWA8, CCDC69, KCNS3, GIMAP1, KBTBD13, MYL11, TRBV24-1, SLN, SNX20, SMTNL1, RYR1, DCAF6, TESPA1, BIN1, MYO18B, TRDN,
ART3, UCP3, COQ10A, WI2-1896O14.1, GRAP2, ACTA1, TNNT3, TRAF3IP3, ACTN2, STBD1, MYOZ1, CHRNA10, NMRK2, FXYD1, YBX3, RTN2, TNNC1, CSRP3, C10orf71, CACNB1, MYLK2, MYOM2, CAPN3, SEMA4D, STK4,
TNNT1, COX7A1, MYOZ2, CH17-472G23.4, MYH2, KCNJ12, MYOZ3, CKM, POPDC3, SEMA6C, PFKM, ITGA4, FBXO40, PEBP4, RBM24, TXLNB, DEF6, PADI2, UNC45B, RIPOR2, BTBD1, ETS1, RP11-451G4.2, FYCO1, ASB11,
CACNG1, CAV3, FBXO32, PROB1, DGLUCY, VGLL2, RPL7P3, ASB15, DES, PPP1R3A, KLHL40, MFNG, GMPR, TRAV23DV6, CACNG6, DENND1C, PGAM2, LBX1, GSTK1, PHKG1, LRRC39, FYB1, ADSS1, CLIC5, TPM2,
ITGAL, TRIM63, PHKA1, DHRS7C, PGM1, SSH2, OPTN, RCSD1, PLPP7, TMC8, GVINP1, ASB2, ADHFE1, DEPTOR, TPM3, COQ8A, MUSTN1, PTPRC, PDLIM3, MBNL1, SYNM, PLCD4, CD28, PERM1, TUBA8,
MAMSTR, PPP1R3B, SYPL2, CACNA1S, HLA-E, CALML6, CYLD, DDIT4L, FBP2, FHL1, OBSCN, TCF7, FHL3, APOBEC2, JPH2, SMPX, TMOD4, TNNI2, SRL, RAB37, NT5C1A, TRIM54, IP6K3, ATP2A1, SPTB,
MSS51, KLHL38, EHBP1L1, HSPB6, ALPK3, IL7R, LDB3, MYBPC2, S100A1, KCNJ11, CORO6, LRRC2, SYNPO2, SMTNL2, XIRP1, PPP1R3C, ZAP70, IDH2, LMOD2, SCN4A, DUSP26, PFKFB1, PPP1R27, XIRP2, KLHL34,
ANKRD2, DOCK8, CD6, ADPRHL1, PYGM, KLHL41, LRRC14B, SYNPO2L, COX6A2, DUSP13B, FAM78A, TNNC2, CD3E, MYOM1, AGBL1, ENO3, ASB5, KCNA3, IKZF1, RPL3L, CD5, LIMD2, ANK1, ASB10, TCEA3,
RAD23A, HJV, PBXIP1, SNTA1, ANKRD23, NLRC3, SHISA4, USP13, HRC, FLI1, MYLK4, PPDPFL, ABRA, STIM1, SVIL, ZNF106, TMEM38A, JPH1, MYH1, GPD1L, LRRC20, ART1, CKMT2, SMCO1, SGCG,
NEB, IDI2, TCAP, CASQ1, ARHGEF6, TBC1D4, AC013461.1, PDE4DIP, MYF6, KBTBD12, GYS1, MYL2, ARHGDIB, DUSP29, AMPD1, CD247, LMCD1, AKNA, YIPF7, RP11-766F14.2, OGDH, CTNNA3, SPEG, SLC25A4

Gene list: PRKCQ IDG kinase ARCHS4 coexpression
